Organism: Drosophila melanogaster
Source: FlyBase phenotype annotations (phenotypic class, or the anatomical structure affected)

Genes whose perturbation gives this phenotype (15):
- InR (Insulin-like receptor): InR<273> PMID:12702880; InR<ex15> (somatic clone) PMID:12702880
- repo (reversed polarity): repo<1> PMID:7695904
- diva (divagari): diva<2> (precursor) PMID:7857635; diva<1> PMID:7857635; diva<2> PMID:7857635; 1 more
- limbo (limbo): limbo<1> PMID:7857635
- N (Notch): N<l1N-ts1> (heat sensitive) PMID:21146517
- msn (misshapen): msn<102> (somatic clone) PMID:10848599
- dally (division abnormally delayed): dally<06464> PMID:11801730
- gish (gilgamesh): gish<1> (ectopic, somatic clone) PMID:11804568; gish<1> (ectopic) PMID:11804568
- not (non-stop): not<02069> (precursor) PMID:7857635; not<1> (precursor) PMID:7857635
- dock (dreadlocks): dock<13421> PMID:10766742; dock<13421> PMID:12702880
- eddy (eddy): eddy<1> (precursor) PMID:7857635
- egh (egghead): egh<7> PMID:16182276
- ben (bendless): ben<1> PMID:8394720
- ChAT (Choline acetyltransferase): ChAT<ts2> (cell non-autonomous, somatic clone, heat sensitive) PMID:15469930
- sli (slit): sli<k04807b> PMID:15525663

Further genes annotated to more specific terms (7):
ey, Smox, hh, bif, Reph, CSN5, so

Phenotype: lamina anlage
A zone of proliferating neuroblasts that forms at mid third instar, at the lateral rim of the outer optic anlage. Descendants of these neuroblasts form the adult lamina.
Identifier: FBbt:00001939
Synonyms: larval lamina; lateral proliferation zone; lpo
Parent terms: is a anlage; is a anterior ectoderm derivative; part of embryonic/larval optic lobe
Child terms with annotated genes: lamina anlage glial cell (8); lamina furrow (1)
